MAD1 complex
Homo sapiens, Enrichr library Jensen COMPARTMENTS

Set type: proteins located in a subcellular compartment
Resource: http://compartments.jensenlab.org/

Genes (138):
- AHCTF1 (AT-hook containing transcription factor 1)
- ANAPC5 (anaphase promoting complex subunit 5)
- ANO1 (anoctamin 1)
- AURKB (aurora kinase B)
- BIRC2 (baculoviral IAP repeat containing 2)
- BRIP1 (BRCA1 interacting DNA helicase 1)
- BUB1 (BUB1 mitotic checkpoint serine/threonine kinase)
- BUB1B (BUB1 mitotic checkpoint serine/threonine kinase B)
- BUB3 (BUB3 mitotic checkpoint protein)
- C1orf56 (chromosome 1 open reading frame 56)
- CAMKMT (calmodulin-lysine N-methyltransferase)
- CCDC6 (coiled-coil domain containing 6)
- CCNA2 (cyclin A2)
- CCNC (cyclin C)
- CCND1 (cyclin D1)
- CDC20 (cell division cycle 20)
- CDC23 (cell division cycle 23)
- CDK1 (cyclin dependent kinase 1)
- CDK2 (cyclin dependent kinase 2)
- CDKN2C (cyclin dependent kinase inhibitor 2C)
- CEBPE (CCAAT enhancer binding protein epsilon)
- CEMIP (cell migration inducing hyaluronidase 1)
- CENPC (centromere protein C)
- CENPE (centromere protein E)
- CENPF (centromere protein F)
- CENPI (centromere protein I)
- CENPN (centromere protein N)
- CENPO (centromere protein O)
- CENPT (centromere protein T)
- CEP192 (centrosomal protein 192)
- CEP57 (centrosomal protein 57)
- CHFR (checkpoint with forkhead and ring finger domains)
- CIZ1 (CDKN1A interacting zinc finger protein 1)
- COX7C (cytochrome c oxidase subunit 7C)
- DES (desmin)
- DYNC1LI1 (dynein cytoplasmic 1 light intermediate chain 1)
- ENPP5 (ectonucleotide pyrophosphatase/phosphodiesterase family member 5)
- ESPL1 (extra spindle pole bodies like 1, separase)
- ETS2 (ETS proto-oncogene 2, transcription factor)
- FOXN3 (forkhead box N3)
- FOXP2 (forkhead box P2)
- FRMD6 (FERM domain containing 6)
- FRMD7 (FERM domain containing 7)
- GCN1 (GCN1 activator of EIF2AK4)
- HASPIN (histone H3 associated protein kinase)
- HDAC1 (histone deacetylase 1)
- HDAC2 (histone deacetylase 2)
- HELZ (helicase with zinc finger)
- HSA-MIR-202-3P
- HTR2A (5-hydroxytryptamine receptor 2A)
- ID2 (inhibitor of DNA binding 2)
- IGHMBP2 (immunoglobulin mu DNA binding protein 2)
- IK (IK cytokine)
- INCENP (inner centromere protein)
- INHBA (inhibin subunit beta A)
- ITGB3BP (integrin subunit beta 3 binding protein)
- KIF11 (kinesin family member 11)
- KLF10 (KLF transcription factor 10)
- KLF11 (KLF transcription factor 11)
- KLF13 (KLF transcription factor 13)
- KLF16 (KLF transcription factor 16)
- KLF9 (KLF transcription factor 9)
- KNL1 (kinetochore scaffold 1)
- KNTC1 (kinetochore associated 1)
- LARS1 (leucyl-tRNA synthetase 1)
- LSM1 (LSM1 homolog, mRNA degradation associated)
- MAD1L1 (mitotic arrest deficient 1 like 1)
- MAD2L1 (mitotic arrest deficient 2 like 1)
- MAD2L2 (mitotic arrest deficient 2 like 2)
- MASTL (microtubule associated serine/threonine kinase like)
- MAX (MYC associated transcriptional regulator X)
- MINK1 (misshapen like kinase 1)
- MIR578 (microRNA 578)
- MLX (MAX dimerization protein MLX)
- MLXIP (MLX interacting protein)
- MNT (MAX network transcriptional repressor)
- MTO1 (mitochondrial tRNA translation optimization 1)
- MXD1 (MAX dimerization protein 1)
- MXD3 (MAX dimerization protein 3)
- MXD4 (MAX dimerization protein 4)
- MXI1 (MAX interactor 1, dimerization protein)
- MYC (MYC proto-oncogene, bHLH transcription factor)
- MYCBP (MYC binding protein)
- MYCL (MYCL proto-oncogene, bHLH transcription factor)
- MYCN (MYCN proto-oncogene, bHLH transcription factor)
- NDC80 (NDC80 kinetochore complex component)
- NEK2 (NIMA related kinase 2)
- NOP2 (NOP2 nucleolar protein)
- NOTO (notochord homeobox)
- NUF2 (NUF2 component of NDC80 kinetochore complex)
- NUP107 (nucleoporin 107)
- NUP155 (nucleoporin 155)
- NUP205 (nucleoporin 205)
- NUP35 (nucleoporin 35)
- NUP93 (nucleoporin 93)
- NUP98 (nucleoporin 98 and 96 precursor)
- ODC1 (ornithine decarboxylase 1)
- OPRK1 (opioid receptor kappa 1)
- OVOL1 (ovo like transcriptional repressor 1)
- PCID2 (PCI domain containing 2)
- PINX1 (PIN2 (TERF1) interacting telomerase inhibitor 1)
- PLK1 (polo like kinase 1)
- POLR3D (RNA polymerase III subunit D)
- PPM1D (protein phosphatase, Mg2+/Mn2+ dependent 1D)
- PRAP1 (proline rich acidic protein 1)
- PTTG1 (PTTG1 regulator of sister chromatid separation, securin)
- RAD9A (RAD9 checkpoint clamp component A)
- RB1 (RB transcriptional corepressor 1)
- RNF17 (ring finger protein 17)
- RPL21 (ribosomal protein L21)
- RPS10 (ribosomal protein S10)
- SAP18 (Sin3A associated protein 18)
- SELENOP (selenoprotein P)
- SFI1 (SFI1 centrin binding protein)
- SGO1 (shugoshin 1)
- SGO2 (shugoshin 2)
- SIDT1 (SID1 transmembrane family member 1)
- SIN3A (SIN3 transcription regulator family member A)
- SIN3B (SIN3 transcription regulator family member B)
- SPC24 (SPC24 component of NDC80 kinetochore complex)
- SPIB (Spi-B transcription factor)
- STAU2 (staufen double-stranded RNA binding protein 2)
- TAOK1 (TAO kinase 1)
- TAX1BP1 (Tax1 binding protein 1)
- TCF12 (transcription factor 12)
- TCP10L (t-complex 10 like)
- TERT (telomerase reverse transcriptase)
- TFCP2 (transcription factor CP2)
- TMEM37 (transmembrane protein 37)
- TP53 (tumor protein p53)
- TPR (translocated promoter region, nuclear basket protein)
- TRIP13 (thyroid hormone receptor interactor 13)
- TTK (TTK protein kinase)
- UBE2K (ubiquitin conjugating enzyme E2 K)
- UBE2S (ubiquitin conjugating enzyme E2 S)
- USF1 (upstream transcription factor 1)
- ZW10 (zw10 kinetochore protein)
- ZWILCH (zwilch kinetochore protein)
